# PET complex

Organism: Caenorhabditis elegans
Source: Gene Ontology annotations
Aspect: cellular component
Evidence codes: IBA biological aspect of ancestor

A protein complex that is composed of at least EXD1, TDRD12 and some PIWI protein. The complex is required for MILI slicing-triggered biogenesis and loading of MIWI2 piRNAs.

Genes annotated directly (1):
- egal-1 (Egalitarian protein homolog): part of, IBA

Identifier: GO:1990923
Parent terms: is a protein-containing complex
